Organism: Homo sapiens
Source: singleCellBase
Tissue: Cystic adenomatoid

Markers, PMID 32979365 (3):
- SCGB3A2 (secretoglobin family 3A member 2)
- CCKAR (cholecystokinin A receptor)
- CYP2F2

Cell type: Club cells, Cystic adenomatoid
Papers: Single-cell transcriptome profiling reveals the mechanism of abnormal proliferation of epithelial cells in congenital cystic adenomatoid malformation
